cardiac muscle cell apoptotic process
Danio rerio, FishEnrichr library Phenotype GeneRIF Predicted zscore

Set type: genes predicted for the term from their co-expression with genes already linked to it

Genes (80):
- actc2 (actin, alpha, cardiac muscle 2)
- akt2 (AKT serine/threonine kinase 2)
- amotl2a (angiomotin like 2a)
- angptl2b (angiopoietin like 2b)
- aqp8a.1 (aquaporin 8a, tandem duplicate 1)
- avpr1aa (arginine vasopressin receptor 1Aa)
- bmp10 (bone morphogenetic protein 10)
- cav1 (caveolin 1)
- cdh2 (cadherin 2, type 1, N-cadherin (neuronal))
- cdh5 (cadherin 5)
- cmlc1 (cardiac myosin light chain-1)
- ctnna1 (catenin alpha 1)
- dtnba (dystrobrevin, beta a)
- dusp6 (dual specificity phosphatase 6)
- efnb2b (ephrin B2b)
- ehd1b (EH domain containing 1b)
- ephb4a (eph receptor B4a)
- ephb4b (eph receptor B4b)
- fgf3 (fibroblast growth factor 3)
- flncb (filamin C, gamma b (actin binding protein 280))
- gapdh (glyceraldehyde-3-phosphate dehydrogenase)
- gas6 (growth arrest specific 6)
- gata4 (GATA binding protein 4)
- gata5 (GATA binding protein 5)
- gata6 (GATA binding protein 6)
- gpib (glucose-6-phosphate isomerase b)
- heg1 (heart development protein with EGF like domains 1)
- hspb11 (heat shock protein, alpha-crystallin-related, b11)
- hspb7 (heat shock protein family B (small) member 7)
- il6st (interleukin 6 cytokine family signal transduce)
- ism1 (isthmin 1)
- itga5 (integrin subunit alpha 5)
- jam3b (junctional adhesion molecule 3b)
- kank2 (KN motif and ankyrin repeat domains 2)
- kcnh6a (potassium voltage-gated channel subfamily H member 6a)
- kdr (kinase insert domain receptor (a type III receptor tyrosine kinase))
- krt8 (keratin 8)
- lama5 (laminin subunit alpha 5)
- lfng (LFNG O-fucosylpeptide 3-beta-N-acetylglucosaminyltransferase)
- lrrc39 (leucine rich repeat containing 39)
- ltbp3 (latent transforming growth factor beta binding protein 3)
- mcamb (melanoma cell adhesion molecule b)
- mef2ca (myocyte enhancer factor 2ca)
- msrb3 (methionine sulfoxide reductase B3)
- mustn1b (musculoskeletal, embryonic nuclear protein 1b)
- mvp (major vault protein)
- myh10 (myosin, heavy chain 10, non-muscle)
- mylk3 (myosin light chain kinase 3)
- myo18ab (myosin XVIIIA b)
- myo1cb (myosin Ic, paralog b)
- myo1ea (myosin IEa)
- nkx2-5 (NK2 homeobox 5)
- notch1b (notch receptor 1b)
- nppa (natriuretic peptide A)
- nppb (natriuretic peptide B)
- plod1a (procollagen-lysine, 2-oxoglutarate 5-dioxygenase 1a)
- plxnb2a.1 (plexin b2a, tandem duplicate 1)
- popdc2 (popeye domain cAMP effector 2)
- ppp2r3a (protein phosphatase 2, regulatory subunit B'', alpha)
- rbm24a (RNA binding motif protein 24a)
- rhoua (ras homolog family member Ua)
- rnf207b (ring finger protein 207b)
- rock2a (rho-associated, coiled-coil containing protein kinase 2a)
- smyd1b (SET and MYND domain containing 1b)
- styxl2 (serine/threonine/tyrosine interacting like 2)
- tbx20 (T-box transcription factor 20)
- tbx5a (T-box transcription factor 5a)
- tgfb2 (transforming growth factor, beta 2)
- tgfb3 (transforming growth factor, beta 3)
- tie1 (tyrosine kinase with immunoglobulin-like and EGF-like domains 1)
- tnnt2a (troponin T type 2a (cardiac))
- trim63a (tripartite motif containing 63a)
- trpv4 (transient receptor potential cation channel, subfamily V, member 4)
- unc45b (unc-45 myosin chaperone B)
- vclb (vinculin b)
- vdac2 (voltage-dependent anion channel 2)
- wwtr1 (WW domain containing transcription regulator 1)
- yap1 (Yes1 associated transcriptional regulator)
- ybx1 (Y box binding protein 1)
- zeb1b (zinc finger E-box binding homeobox 1b)
